iModulon: ArgR-1 iModulon
Species: Pseudomonas aeruginosa PAO1
Database: iModulonDB, dataset precise364
Regulator: ArgR or Sigma factor X
Function: Arginine catabolism and biosynthesis
Category: Amino Acid and Nucleotide Biosynthesis
Overlap with the known regulon: precision 58%, recall 91%
Method: independent component analysis of an RNA expression compendium
Expression variance explained: 0.32%

Member genes:
- PA0328: hypothetical protein [Cell motility]
- aotJ (PA0888): arginine/ornithine ABC transporter substrate-binding protein AotJ [Amino acid transport and metabolism]
- aotQ (PA0889): arginine/ornithine ABC transporter permease AotQ [Inorganic ion transport and metabolism]
- aotM (PA0890): arginine/ornithine ABC transporter permease AotM [Amino acid transport and metabolism]
- PA0891: hypothetical protein [Function unknown]
- aotP (PA0892): arginine/ornithine ABC transporter ATP-binding protein AotP [Amino acid transport and metabolism]
- argR (PA0893): transcriptional regulator ArgR [Transcription]
- aruC (PA0895): acetylornithine aminotransferase [Amino acid transport and metabolism]
- aruF (PA0896): arginine N-succinyltransferase subunit alpha [Amino acid transport and metabolism]
- aruG (PA0897): arginine N-succinyltransferase subunit beta [Amino acid transport and metabolism]
- aruD (PA0898): N-succinylglutamate 5-semialdehyde dehydrogenase [Energy production and conversion]
- aruB (PA0899): N-succinylarginine dihydrolase [Amino acid transport and metabolism]
- aruE (PA0901): succinylglutamate desuccinylase [Amino acid transport and metabolism]
- braE (PA1072): branched-chain amino acid ABC transporter permease BraE [Amino acid transport and metabolism]
- braD (PA1073): branched-chain amino acid ABC transporter permease BraD [Amino acid transport and metabolism]
- braC (PA1074): branched-chain amino acid ABC transporter substrate-binding protein BraC [Amino acid transport and metabolism]
- ldcA (PA1818): lysine-specific pyridoxal 5'-phosphate-dependent carboxylase LdcA [Amino acid transport and metabolism]
- PA1819: amino acid permease [Amino acid transport and metabolism]
- PA1855: hypothetical protein
- PA2111: hypothetical protein [Amino acid transport and metabolism]
- gdhB (PA3068): NAD-specific glutamate dehydrogenase [Amino acid transport and metabolism]
- argG (PA3525): argininosuccinate synthase [Amino acid transport and metabolism]
- argF (PA3537): ornithine carbamoyltransferase [Amino acid transport and metabolism]
- PA3934: hypothetical protein [Function unknown]
- PA4364: hypothetical protein [Function unknown]
- PA4496: ABC transporter [Amino acid transport and metabolism]
- gdhA (PA4588): glutamate dehydrogenase [Amino acid transport and metabolism]
- gltB (PA5036): glutamate synthase subunit alpha [Amino acid transport and metabolism]
- PA5152: ABC transporter ATP-binding protein [Amino acid transport and metabolism]
- PA5153: amino acid ABC transporter substrate-binding protein [Amino acid transport and metabolism]
- PA5154: ABC transporter permease [Amino acid transport and metabolism]
- PA5155: amino acid ABC transporter permease [Inorganic ion transport and metabolism]
- arcD (PA5170): arginine/ornithine antiporter [Amino acid transport and metabolism]
- arcA (PA5171): arginine deiminase [Amino acid transport and metabolism]
- arcB (PA5172): ornithine carbamoyltransferase [Amino acid transport and metabolism]
- arcC (PA5173): carbamate kinase [Amino acid transport and metabolism]
